# CCCGUCC

Organism: Rattus norvegicus
Source: miEAA, miRBase Seed family mature

microRNAs (1):
- rno-miR-1247-5p
